GO term: nuclear membrane organization
Species: Drosophila melanogaster
Database: Gene Ontology annotations
Description: A process that is carried out at the cellular level which results in the assembly, arrangement of constituent parts, or disassembly of the nuclear inner or outer membrane.
Identifier: GO:0071763
Synonyms: nuclear membrane organisation
Parent terms: is a membrane organization; part of nuclear envelope organization
Child terms with annotated genes: nuclear membrane reassembly (10); nuclear membrane disassembly (2); nuclear inner membrane organization (1); mitotic nuclear membrane organization (3); nuclear membrane biogenesis (3)
Aspect: biological process
Evidence codes: IBA biological aspect of ancestor; IDA direct assay; IEA electronic annotation; IMP mutant phenotype

Genes annotated directly (5):
- Nemp (Nuclear envelope integral membrane protein): involved in, IMP PMID:32923640
- Topors (Topoisomerase I-interacting protein): involved in, IMP PMID:21900273
- Dd (Dullard): involved in, IEA
- Lam (Lamin): involved in, IDA PMID:15546914
- Tmem43 (Transmembrane protein 43): involved in, IBA

Further genes annotated to more specific terms (14):
- Cnep1r1 (CTD nuclear envelope phosphatase 1 regulatory subunit 1)
- CG5498 (uncharacterized protein)
- p47 (p47)
- pelo (pelota)
- wash (washout)
- Ote (Otefin)
- shrb (shrub)
- MAN1 (MAN1)
- Vps60 (Vacuolar protein sorting 60)
- Ankle2 (Ankle2)
- twe (twine)
- Vps20 (Vacuolar protein sorting 20)
- CG42383 (uncharacterized protein)
- Lpin (Lipin)
